Rana italica: curated Gene Ontology annotations
Source: UniProt-GOA
Evidence codes: EXP inferred from experiment

extracellular region (cellular component, GO:0005576)
- C0HL49 (Temporin-1ITa): located in, EXP PMID:28699258
- C0HL48 (Brevinin-1ITb): located in, EXP PMID:28699258
- C0HL47 (Brevinin-1ITa): located in, EXP PMID:28699258
